Organism: Homo sapiens
Source: Alliance of Genome Resources disease annotations
Evidence codes: IEA electronic annotation

Associated genes (1):
- SLC4A4 (solute carrier family 4 member 4): implicated via orthology, IEA based on Slc4a4 (Mmu)

Disease: proximal renal tubular acidosis
A renal tubular transport disease characterized by an inability of the distal tubule to generate a sufficiently large hydrogen ion gradient between blood and tubular fluid.
Identifier: DOID:0061165
Synonyms: proximal type RTA; renal tubular acidosis II; type II renal tubular acidosis
Parent terms: is a renal tubular acidosis
Child terms with annotated genes: proximal renal tubular acidosis-ocular anomaly syndrome (1)
